striated muscle contraction
Sus scrofa, Gene Ontology annotations

A process in which force is generated within striated muscle tissue, resulting in the shortening of the muscle. Force generation involves a chemo-mechanical energy conversion step that is carried out by the actin/myosin complex activity, which generates force through ATP hydrolysis. Striated muscle is a type of muscle in which the repeating units (sarcomeres) of the contractile myofibrils are arranged in registry throughout the cell, resulting in transverse or oblique striations observable at the level of the light microscope.

Identifier: GO:0006941
Synonyms: sarcomeric muscle contraction
Parent terms: is a muscle contraction
Child terms with annotated genes: skeletal muscle contraction (16); cardiac muscle contraction (30)
Aspect: biological process
Evidence codes: IBA biological aspect of ancestor; IEA electronic annotation

Genes annotated directly (7):
- ALDOA (aldolase, fructose-bisphosphate A): involved in, IEA
- FRMD4B (FERM domain containing 4B): involved in, IEA
- MYLK2 (myosin light chain kinase 2): involved in, IBA; IEA
- RYR1 (ryanodine receptor 1): involved in, IBA
- RYR2 (ryanodine receptor 2): involved in, IBA
- RYR3 (ryanodine receptor 3): involved in, IBA
- VPS54 (VPS54 subunit of GARP complex): involved in, IEA

Further genes annotated to more specific terms (43):
ANK2 ATP1B1 CACNA1C CACNA2D1 CASQ2 CDK5RAP1 CHRNA1 CHRNB1 CHRND CHRNG CSRP3 GAA GRK2 JSRP1 KCNE1 KCNE2 KCNE4 KCNE5 KCNH2 KCNJ2 KCNJ5 KCNJ8 KCNQ1 LOC100512810 MB
MYH7 MYL3 MYL4 PKP2 PVALEF SCN1B SCN2B SCN3B SCN4B STAC STAC3 TNNC1 TNNC2 TNNI3 TNNT1 TNNT2 TNNT3 TPM1
